Organism: Schizosaccharomyces pombe
Source: PomBase single-locus phenotype annotations

Genes whose perturbation gives this phenotype (1):
- mcs4 (response regulator Mcs4): mcs4delta (deletion, Western blot assay) PMID:9136929

Phenotype: decreased protein kinase activity during cellular response to hydrogen peroxide
A molecular function phenotype in which the observed rate of a protein kinase activity is decreased during a cellular response to hydrogen peroxide.
Identifier: FYPO:0005269
Synonyms: decreased protein kinase activity during cellular response to H2O2; reduced protein kinase activity during cellular response to H2O2; reduced protein kinase activity during cellular response to hydrogen peroxide
Parent terms: is a decreased protein kinase activity
